regulation of cell wall (1->3)-beta-D-glucan biosynthetic process
Candida dubliniensis CD36, Gene Ontology annotations

Any process that modulates the rate, frequency, or extent of the chemical reactions and pathways resulting in the formation of (1->3)-beta-D-glucans, compounds composed of glucose residues linked by (1->3)-beta-D-glucosidic bonds, found in the walls of cells.

Identifier: GO:0090334
Parent terms: is a regulation of cell wall macromolecule metabolic process; is a regulation of (1->3)-beta-D-glucan biosynthetic process; is a regulation of cell wall organization or biogenesis
Regulates: regulates cell wall (1->3)-beta-D-glucan biosynthetic process
Child terms with annotated genes: regulation of ascospore wall (1->3)-beta-D-glucan biosynthetic process (2)
Aspect: biological process
Evidence codes: IEA electronic annotation

Genes annotated directly (3):
- FLC2 (flavin adenine dinucleotide transporter): acts upstream of or within, IEA
- SAC7 (Sac7p): acts upstream of or within, IEA
- PKC1 (protein kinase C): acts upstream of or within, IEA

Further genes annotated to more specific terms (2):
RHO1, ROM2
